Disease: congenital disorder of glycosylation type IIo
Species: Xenopus tropicalis
Database: Alliance of Genome Resources disease annotations
Description: A congenital disorder of glycosylation type II that has material basis in an autosomal recessive mutation of the CCDC115 gene on chromosome 2q21.1.
Identifier: DOID:0070267
Synonyms: carbohydrate deficient glycoprotein syndrome type IIo; CCDC115-CDG; CCDC115-RELATED CONDITION; CDG2O; CDG IIo; CDGIIo
Parent terms: is a congenital disorder of glycosylation type II; is a autosomal recessive disease
Evidence codes: IEA electronic annotation

Associated genes (1):
- vma22 (vacuolar ATPase assembly factor VMA22): implicated via orthology, IEA based on VMA22 (Hsa), VMA22 (Sce)
